A2A adenosine receptor binding
Macaca mulatta, Gene Ontology annotations

Binding to an A2A adenosine receptor.

Identifier: GO:0031687
Parent terms: is a adenosine receptor binding
Aspect: molecular function
Evidence codes: IEA electronic annotation

Genes annotated directly (1):
- NECAB2 (N-terminal EF-hand calcium binding protein 2): enables, IEA
